Thymus Neoplasms
Homo sapiens, Rat Genome Database disease ontology annotations

Tumors or cancer of the THYMUS GLAND.

Identifier: DOID:9005161
Synonyms: neoplasm of thymus; thymic neoplasm; thymic neoplasms; thymic tumor; thymic tumors; Thymus Neoplasm
Parent terms: is a thymus gland disease; is a Thoracic Neoplasms
Child terms with annotated genes: thymus cancer (4245); Thymic Epithelial Tumor (1)
Further genes annotated only to more specific terms: 4245
Evidence codes: EXP inferred from experiment; ISO sequence orthology

Genes annotated directly (3):
- CD274 (CD274 molecule): EXP from CTD PMID:28736328
- HNF1B (HNF1 homeobox B): EXP from CTD PMID:39887605
- TP53 (tumor protein p53): ISO from CTD PMID:10850423
